# sodium:inorganic phosphate symporter activity (GO:0015319)

Organism: Homo sapiens
Source: miEAA, GO Annotations indirect mature

microRNAs (1):
- hsa-miR-335-5p
